humanin receptor complex
Sus scrofa, Gene Ontology annotations

A protein complex that acts as a receptor for the neuroprotective peptide humanin (HN). In humans the receptor complex is a trimer composed of CNTFR, IL6ST and IL27RA. HN binding to IL27RA and CNTFR induces oligomerization of the three subunits.

Identifier: GO:7770013
Synonyms: HN receptor complex
Parent terms: is a plasma membrane signaling receptor complex
Aspect: cellular component
Evidence codes: IEA electronic annotation

Genes annotated directly (3):
- CNTFR (ciliary neurotrophic factor receptor): part of, IEA
- IL27RA (interleukin 27 receptor subunit alpha): part of, IEA
- IL6ST (interleukin 6 cytokine family signal transducer): part of, IEA
